Term: ICD10:C95
Species: Homo sapiens
Database: DISEASES (Jensen lab), knowledge channel; confidence from 1 to 5

Genes annotated directly: confidence 5, MedlinePlus (20):
AANAT AARS1 ABCA3 ABCB7 ABL1 BCR CBFB FLT3 KIT KRAS MYH11 NPM1 NRAS NUMA1 PML RARA RUNX1 RUNX1T1 STAT5B ZBTB16
